Organism: Mus musculus
Source: miEAA, GO Annotations mature

microRNAs (1):
mmu-miR-1a-3p

microRNA set: positive regulation of sarcomere organization (GO:0060298)
